NFATC1 (nuclear factor of activated T cells 1)
Homo sapiens, TransmiR v3, literature

Activated microRNAs (2):
- hsa-mir-374b: PMID 24335970
- hsa-mir-9-1: PMID 24335970

Repressed microRNAs (1):
- hsa-mir-125a: PMID 24360988
